# 362-07-2

Organism: Homo sapiens
Source: DSigDB
Evidence: text mining of abstracts

Genes named with it (13):
- TUBE1 (tubulin epsilon 1): PMID 24923521, 22451060, 20945387, 20426250, 22074808, 23432760
- ESR1 (estrogen receptor 1): PMID 20032209, 20237589, 21769948, 22077725, 22160773, 20841389
- AQP4 (aquaporin 4): PMID 20617879, 22528459, 23040263, 21092735, 21092735, 21092735
- BCL2 (BCL2 apoptosis regulator): PMID 20197389, 19949306, 21978530, 22169296, 21392897, 22006341
- POLD4 (DNA polymerase delta 4, accessory subunit): PMID 21769948, 21659656, 22074808, 19883629, 24777982
- MMP9 (matrix metallopeptidase 9): PMID 20617879, 20617879, 22528459, 22528459, 23537951, 23536977
- COMT (catechol-O-methyltransferase): PMID 22658921, 20032209, 20606002, 22009725, 22886584, 23456663
- CYP2C8 (cytochrome P450 family 2 subfamily C member 8): PMID 23954354, 21920623, 21920623, 21920623, 23669278, 21600284
- HIF1A (hypoxia inducible factor 1 subunit alpha): PMID 20442288, 20098341, 21923035, 24162827, 20155812, 24717944
- CASP3 (caspase 3): PMID 21978530, 22169296, 23967052, 21708067, 21931487, 21854848
- CCNB1 (cyclin B1): PMID 20589734, 20925196, 22095881, 23977838, 23967052, 21931487
- SETD2 (SET domain containing 2, histone lysine methyltransferase): PMID 21517900, 23133644, 21029239, 23508289, 24662981, 24375098
- VEGFA (vascular endothelial growth factor A): PMID 21517900, 23133644, 21029239, 23954354, 21174224, 20164688
